GO term: pharyngeal system development
Species: Xenopus laevis
Database: Gene Ontology annotations
Description: The process whose specific outcome is the progression of the pharyngeal system over time, from its formation to the mature structure. The pharyngeal system is a transient embryonic complex that is specific to vertebrates. It comprises the pharyngeal arches, bulges of tissues of mesoderm and neural crest derivation through which pass nerves and pharyngeal arch arteries. The arches are separated internally by pharyngeal pouches, evaginations of foregut endoderm, and externally by pharyngeal clefts, invaginations of surface ectoderm. The development of the system ends when the structure it contributes to are forming: the thymus, thyroid, parathyroids, maxilla, mandible, aortic arch, cardiac outflow tract, external and middle ear.
Identifier: GO:0060037
Parent terms: is a system development; is a animal gross anatomical part developmental process; part of chordate embryonic development
Aspect: biological process
Evidence codes: IMP mutant phenotype

Genes annotated directly (1):
- sobp.L (sine oculis binding protein homolog L homeolog): acts upstream of or within, IMP (part of cranial skeletal system development) PMID:34414417
